APRT (Homo sapiens): relations recorded in curated interaction databases

APRT interacts with AAR2 (BioGRID) [PMID 28561026]; ACE2 (BioGRID) [PMID 36057605]; ADA (BioGRID) [PMID 26344197]; ADIPOR2 (BioGRID) [PMID 35993436]; AGR2 (BioGRID) [PMID 30575818]; ANKZF1 (BioGRID) [PMID 35271311]; APP (BioGRID) [PMID 21832049]; AR (BioGRID) [PMID 32814769]; BAG1 (BioGRID) [PMID 34428256]; BAP1 (BioGRID) [PMID 35446349]; CAV1 (BioGRID) [PMID 34079125]; CCNF (BioGRID) [PMID 33729478]; CFTR (IntAct) [PMID 36012204]; CHMP4C (BioGRID) [PMID 31586073]; CLEC4D (BioGRID) [PMID 34709727]; CLEC4E (BioGRID) [PMID 34709727]; CUL7 (BioGRID) [PMID 24711643]; DLD (IntAct/BioGRID) [PMID 29128334]; DPP4 (BioGRID) [PMID 34709727]; DUSP1 (BioGRID) [PMID 27432908]; DUSP12 (BioGRID) [PMID 27432908]; DUSP21 (BioGRID) [PMID 28675297]; DUSP22 (BioGRID) [PMID 27432908]; DYNC1I2 (BioGRID) [PMID 28718761]; EGFR (BioGRID) [PMID 24797263].
APRT interacts with EGLN3 (BioGRID) [PMID 26972000]; EMC2 (BioGRID) [PMID 27342126]; ESR2 (BioGRID) [PMID 29509190]; FHIP2B (IntAct) [PMID 34882091]; FN1 (BioGRID) [PMID 19738201]; FOXA1 (BioGRID) [PMID 27926873]; FSCN1 (BioGRID) [PMID 31298480]; FTSJ1 (IntAct) [PMID 17353931]; GEM (IntAct/BioGRID) [PMID 30833792]; GH1 (IntAct) [PMID 17353931]; GMPS (BioGRID) [PMID 22939629]; HECW2 (BioGRID) [PMID 22939629]; HPRT1 (BioGRID) [PMID 22939629]; HSCB (IntAct/BioGRID) [PMID 28380382]; IFITM1 (BioGRID) [PMID 34709727]; IKBKE (IntAct) [PMID 17353931]; IKBKG (IntAct/BioGRID) [PMID 20098747]; INSIG1 (BioGRID) [PMID 32322062]; INSIG2 (BioGRID) [PMID 32322062]; ITGA4 (BioGRID) [PMID 22623428]; JUP (BioGRID) [PMID 27684187]; KLHL24 (BioGRID) [PMID 33961781]; LDHA (BioGRID) [PMID 26344197]; LDHB (BioGRID) [PMID 26344197]; LMNA (BioGRID) [PMID 34079125].
APRT interacts with LMTK3 (IntAct/BioGRID) [PMID 35384245]; LRRK2 (IntAct/BioGRID) [PMID 31046837]; LYPLA1 (BioGRID) [PMID 26344197]; LYPLA2 (BioGRID) [PMID 26344197]; MAPK15 (IntAct/BioGRID) [PMID 32707033]; MCC (IntAct) [PMID 17353931]; MERTK (IntAct/BioGRID) [PMID 35384245]; MLH1 (IntAct/BioGRID) [PMID 20706999]; MOB1A (BioGRID) [PMID 35831314]; MYD88 (BioGRID) [PMID 35831314]; NAPRT (BioGRID) [PMID 22939629]; NFKB1 (IntAct) [PMID 25609649]; NIN (BioGRID) [PMID 28718761]; NR2C2 (BioGRID) [PMID 30463901]; NUDT9 (BioGRID) [PMID 35831314]; PABPC4 (BioGRID) [PMID 26344197]; PLEKHA4 (BioGRID) [PMID 31091453]; PRKD1 (IntAct/BioGRID) [PMID 31980649]; PRKN (BioGRID) [PMID 35256949, 35509820]; PSMB10 (BioGRID) [PMID 35271311]; RAB2A (BioGRID) [PMID 26344197]; RAB7A (BioGRID) [PMID 26344197]; RAF1 (BioGRID) [PMID 36244648]; RPL23 (BioGRID) [PMID 26344197]; RPL6 (BioGRID) [PMID 26344197].
APRT interacts with SNX12 (BioGRID) [PMID 26344197]; SOD1 (IntAct/BioGRID) [PMID 29128334]; SPRED1 (IntAct) [PMID 32814053]; SPRTN (BioGRID) [PMID 33567341]; SQSTM1 (BioGRID) [PMID 33545068]; STXBP2 (BioGRID) [PMID 26344197]; SUMO2 (BioGRID) [PMID 32786267]; TMPRSS2 (BioGRID) [PMID 34709727]; TMPRSS4 (BioGRID) [PMID 34709727]; TOMM70 (IntAct) [PMID 36217030]; TOP3B (BioGRID) [PMID 34709727]; TRAF6 (IntAct) [PMID 17353931]; TRIM14 (BioGRID) [PMID 29053956]; TRIM67 (BioGRID) [PMID 36215168]; TTC19 (IntAct/BioGRID) [PMID 32296183]; TUBB (BioGRID) [PMID 34079125]; UMPS (BioGRID) [PMID 22939629, 26344197]; UNC45B (BioGRID) [PMID 33961781]; VCAM1 (IntAct/BioGRID) [PMID 19738201, 22623428]; VHL (IntAct/BioGRID) [PMID 17353931]; VIRMA (BioGRID) [PMID 29507755]; WDR5 (BioGRID) [PMID 33022573]; ZRANB1 (BioGRID) [PMID 35944360].